FAM151A (Homo sapiens): relations recorded in curated interaction databases

FAM151A interacts with APP (BioGRID) [PMID 21832049]; CD81 (IntAct) [PMID 32900848].